# REACTOME_DAG1_CORE_M3_GLYCOSYLATIONS

Organism: Mus musculus
Source: MSigDB 2026.2.Mm, Reactome pathways

DAG1 core M3 glycosylations

Members (6):
Pomk, Pomgnt2, Dag1, Pomt2, B3galnt2, Pomt1

Exact source: R-MMU-8932505
